Organism: Drosophila melanogaster
Source: FlyEnrichr library GO Biological Process GeneRIF
Set type: genes linked to the term through PubMed papers that mention both

Genes (14):
- Abl (Abl tyrosine kinase)
- ana2 (anastral spindle 2)
- Bub1 (Bub1 kinase)
- dpp (decapentaplegic)
- Gfrl (Glial cell line-derived neurotrophic family receptor-like)
- hpo (hippo)
- mav (maverick)
- N (Notch)
- polo (polo)
- POSH (Plenty of SH3s)
- Ret (Ret oncogene)
- SAK (Sak kinase)
- wg (wingless)
- yki (yorkie)

Gene set: threonine catabolic process (GO:0006567)
